Organism: Homo sapiens
Source: Enrichr library Rummagene signatures
Set type: gene sets mined from supplementary tables of open-access papers
Resource: https://rummagene.com/

Labelled down (11):
ACTN2 ADK ANXA1 APEX1 CNN3 EFHD2 GRTP1 INHBA OSTF1 SDC1 SLPI

Set: PMC8168470-Table 5.Xlsx-Casp-1 GSDMD down-GSE116347MC38
Study: PMC8168470, GSE116347
